Gene list: TG(24:1(15Z)/14:0/20:2n6)
Species: Homo sapiens
Database: Harmonizome dataset HMDB Metabolites of Enzymes
Link: http://www.hmdb.ca/metabolites/HMDB51920
Set type: metabolite
Association: protein-metabolite associations by manual literature curation
Measurement: association by literature curation

Genes (34):
PNLIPRP2, CETP, PNPLA4, CPT1B, CEL, MGLL, CPT1A, PNLIP, LIPG, APOA5, PNLIPRP1, MTTP, LPL, LIPE, MOGAT1, MOGAT3, APOC3, APOB, APOA1, CES1, SLC27A1, DGAT1, MOGAT2, APOE, CPT2,
PLB1, P4HB, LIPC, PNPLA3, CD36, DGAT2, LIPF, APOA4, LIPA
